Organism: Rattus norvegicus
Source: MSigDB C2, Enrichment Map gene sets
Note: members projected from human orthologs

Genes (54):
- Il13ra2 (interleukin 13 receptor subunit alpha 2)
- Cd40lg (CD40 ligand)
- Il13ra1 (interleukin 13 receptor subunit alpha 1)
- Il4r (interleukin 4 receptor)
- Stat5a (signal transducer and activator of transcription 5A)
- Retnlg (resistin-like gamma)
- Stat6 (signal transducer and activator of transcription 6)
- Aicda (activation-induced cytidine deaminase)
- Irs2 (insulin receptor substrate 2)
- Mapk14 (mitogen activated protein kinase 14)
- Fes (FES proto-oncogene, tyrosine kinase)
- Dok2 (docking protein 2)
- Col1a2 (collagen type I alpha 2 chain)
- Irf4 (interferon regulatory factor 4)
- Ccl17 (C-C motif chemokine ligand 17)
- Jak1 (Janus kinase 1)
- Il5 (interleukin 5)
- Alox15 (arachidonate 15-lipoxygenase)
- Col1a1 (collagen type I alpha 1 chain)
- Pigr (polymeric immunoglobulin receptor)
- Shc1 (SHC adaptor protein 1)
- Egr2 (early growth response 2)
- Pik3r1 (phosphoinositide-3-kinase regulatory subunit 1)
- Socs5 (suppressor of cytokine signaling 5)
- Socs1 (suppressor of cytokine signaling 1)
- Bcl2l1 (Bcl2-like 1)
- Lta (lymphotoxin alpha)
- Il4 (interleukin 4)
- Fcer2 (Fc epsilon receptor II)
- Ptpn6 (protein tyrosine phosphatase, non-receptor type 6)
- Oprm1 (opioid receptor, mu 1)
- Cebpb (CCAAT/enhancer binding protein beta)
- Grb2 (growth factor receptor bound protein 2)
- Il2rg (interleukin 2 receptor subunit gamma)
- Sp1 (Sp1 transcription factor)
- Mtor (mechanistic target of rapamycin kinase)
- Jak3 (Janus kinase 3)
- Arg1 (arginase 1)
- Spi1 (Spi-1 proto-oncogene)
- Stat5b (signal transducer and activator of transcription 5B)
- Ccl11 (C-C motif chemokine ligand 11)
- Akt1 (AKT serine/threonine kinase 1)
- Hmga1 (high mobility group AT-hook 1)
- Il10 (interleukin 10)
- Thy1 (Thy-1 cell surface antigen)
- Selp (selectin P)
- Ets1 (ETS proto-oncogene 1, transcription factor)
- Bcl6 (BCL6, transcription repressor)
- Cbl (Cbl proto-oncogene)
- Socs3 (suppressor of cytokine signaling 3)
- Mybl1 (MYB proto-oncogene like 1)
- Jak2 (Janus kinase 2)
- Irs1 (insulin receptor substrate 1)
- Tff3 (trefoil factor 3)

Pathway: PID_IL4_2PATHWAY
